# SETBP1 (SET binding protein 1)

Organism: Homo sapiens
Source: ChEA3 tissue library, osteoblast
Content: genes co-expressed with the factor in samples of this tissue

Co-expressed genes (300):
ZNF521, FAT4, ARHGAP5, CEP68, HDAC4, CYBRD1, SNX21, ELF2, SESTD1, TSPAN11, PLPP3, ZBTB37, ARHGAP21, SLC5A9, PLEKHM3, TBC1D5, C6orf89, VWA5A, PTPRG, FOXC1, TOR1AIP1, FGF7, INSRR, MAN1C1, CARF,
ZNF573, SERAC1, SIK2, GAB1, KLHL13, RNASEL, GTF2IRD2B, WDR35, CYP2U1, SNRK, ABCA8, KIF27, ELK4, SNX29, ZBTB44, EPHA3, ADCY2, FAM110B, LEPR, FOXP2, CDK14, RALGAPA1, ASAP3, SESN3, FLRT2,
JMY, ADCY9, TTBK2, PLSCR4, RNF13, MDFIC, HMCN1, GALNT1, RBMS1, ECM2, SMAD4, EGFR, PCDHB11, CLIP4, TRIM2, SOX4, ARHGEF12, RCBTB2, PHACTR3, EYA4, BMPR1A, MAF, FAM13C, EPS15, RAB33B,
GABPA, PTH1R, FGF9, CHRD, FAM135A, MKX, IGFBP5, GAS1, FMO5, SLC1A7, NCOA2, KLHDC2, ZNF33A, RB1CC1, MKLN1, FGF14, ULK2, PDGFRB, DIS3L, TRAM1, DPYD, SPTLC3, KIF28P, RIMS4, PLCL1,
OMD, ZNF624, ANKRD10, VPS13B, VPS13D, ACAP2, ZNF436, KIAA1143, RP11-212D19.5, TTC28, PCMTD1, LRRC8D, ARNT, KMT2C, ANK2, ALDH3A2, RP11-1042B17.2, SBF2, HIPK3, ZNF181, FZD5, RP11-1023L17.1, NHLRC2, FBXL4, STON1,
TRABD2B, CAMK1D, TNXB, RASGEF1B, FZD1, RBL2, ADD3, ZNF664, SPG11, MLXIPL, CEP126, RESF1, CPLANE1, USP25, LRCH3, CTNNB1, MED13L, EBF1, SEPSECS, TMTC1, TUT4, CBLL2, GPC3, ZNF615, SHPRH,
FGF18, ZYG11B, SELENOP, ARHGAP12, CTA-313A17.5, ZFYVE9, TMEM106B, MPDZ, DOK6, PHC3, PGAP1, BLTP1, AMACR, ANGPTL2, TMEM184A, ZNF780B, ZNF808, SP1, FBXL7, ZNF529, EEF2K, RGL1, AC104304.4, SAV1, CCNI,
PEX1, N4BP2, RBMS3, NEO1, RAB11FIP1P1, C5, CLCN4, KCND3, TBCK, AHNAK, NPNT, RP11-46B11.2, OLFML1, RPL36AP33, TOGARAM1, DRC3, CDC14B, DCN, ATM, S100P, EPHX1, OR10D1P, ZNF704, CREBRF, ZNF503,
PLXDC2, PRRX1, COL12A1, RP5-1092L12.2, PIKFYVE, GLI3, TMOD3, FBXW2, ZMAT3, XRN1, SCYL3, FBXO25, TANK, PLCE1, PHKB, GPC6, COL14A1, KRABD2, SETX, PPM1A, CDC42BPA, TCP11L2, SAP30L, KIDINS220, RBSN,
ZNF621, PCDH18, MPPE1, IRAK1BP1, CD302, DST, SLC30A4, BMS1P3, ZBTB10, KRIT1, TNRC6C, SNX13, INPP5B, ST6GALNAC2, WDSUB1, CHPT1, WDR11, PEAK1, RP11-322D14.1, TDRD3, POFUT3, ESYT2, INPP4A, CEP162, BEND6,
DTWD1, FMOD, SLC2A12, LRRN4CL, TBC1D12, ICE2, KANSL1L, ZNF570, MYLIP, POLR2CP1, DAPK1, N4BP2L2, BRD10, IGF1, RP11-719C20.1, KIAA1614, ZCCHC24, MEGF9, RP11-689J19.1, CCPG1, PTH, ZNF510, TXNIP, MAN1A1, PER3,
FGFR2, DMXL1, ZNF236, TMEM184C, CATSPERE, AHR, RP11-96C23.11, OLFML2A, LY75, FGF17, ZFP14, ZNF91, ZNF623, PALS2, OXR1, FAM8A1, UNGP3, ZNF652, GTF2I, LRRC37A16P, OR9N1P, WDR19, ADGB, TAS2R3, DOP1A
